Organism: Homo sapiens
Source: Harmonizome
Statements describing functions of genes distilled from biomedical publications

## endothelina
Genes: EDN1, EDNRA, EDNRB

## tspyl5
TSPY-like 5.  (NCBI Entrez Gene Database, 85453)
Genes: CDKN1A, CYP19A1, PTEN, TP53, TSPYL5, USP7

## inhabiting
Genes: CYB5R3, IGF2BP3

## psamediated
Genes: KLK3, TGFB2

## k5k14
Genes: KRT14, KRT5

## australasian
Genes: CYP21A2, PALB2

## nadphcytochrome
Genes: CYB5A, CYP17A1, CYP2B6, POR

## tgfalphacontaining
Genes: NKD2, TGFA

## gef1
Genes: ARHGEF1, KALRN

## exocyclic
Genes: MPG, POLG

## ymphoproliferation
Genes: EOMES, FAS

## m6pigfiir
Genes: DPP4, IGF2R

## zdiscs
Genes: FHL2, FHL3, ITGA7, ITGB1, LDB3

## appxps1
Genes: APP, PSEN1

## rs762803
Genes: GSTP1, MPO

## arg1668
Genes: ADAMTS13, VWA2, VWF

## fgf2tgfbeta1
Genes: FGF2, TGFB1

## eif4a4g4h
Genes: EIF4A1, EIF4G1, EIF4H

## aktfoxo3abim
Genes: AKT1, BCL2L11, FOXO3

## childs
Genes: CHRNA7, CLU, MTHFR, PDGFRA, RB1, SLC6A3

## cbp80
Genes: CTIF, DROSHA, NCBP1, NCBP2, UPF1, UPF2

## anco1
Genes: ANKRD11, ERBB2, NCOA3

## hrg1
Genes: ATP6V0C, ERBB2, NRG1, SLC48A1, TFRC

## carnosic
Genes: PTEN, PTGES, SRC, SYK

## photorhabdus
Genes: HSP90AA1, PPID

## ptenp53
Genes: PTEN, TP53

## lowproduction
Genes: IL6, TGFB1

## gtpbindingdefective
Genes: ARL4D, TGM2

## mitochondrialtargeted
Genes: DNMT1, HIF1A, HSPD1

## cif
Genes: ABCB1, NEDD8, TAP1, UBC


Collection: GeneRIF Biological Term Annotations
